# vesicle budding from membrane

Organism: Sus scrofa
Source: Gene Ontology annotations
Aspect: biological process
Evidence codes: IBA biological aspect of ancestor; IEA electronic annotation

The evagination of a membrane, resulting in formation of a vesicle.

Genes annotated directly (2):
- CHMP4A (charged multivesicular body protein 4A): involved in, IBA; IEA
- VPS4A (vacuolar protein sorting 4 homolog A): involved in, IEA

Genes annotated directly: involved in, IBA (5):
A0A287AA37, CHMP4B, CHMP5, CHMP6, SNAP91

Further genes annotated to more specific terms (39):
AP3D1, ARF1, ARFGAP2, BTBD8, CIDEB, CUL3, DNM1, DNM2, DNM3, GBF1, GOLPH3L, KLHL12, LOC100524609, LRRK2, MAPK15, MIA3, MX1, MX2, MYO18A, PREB, RILP, SAR1A, SAR1B, SCAP, SEC13,
SEC16A, SEC23A, SEC23B, SEC24A, SEC24B, SEC24C, SEC24D, SEC31A, SURF4, TBC1D20, TFG, TMED10, TMED9, VAPB

Identifier: GO:0006900
Synonyms: membrane evagination; vesicle biosynthesis; vesicle formation
Parent terms: is a vesicle organization; is a membrane organization; part of vesicle-mediated transport
Child terms with annotated genes: vesicle coat assembly (14); COPI-coated vesicle budding (6); Golgi vesicle budding (6); synaptic vesicle budding (7); intralumenal vesicle formation (1); COPII-coated vesicle budding (23)
